GO term: palmitoyl hydrolase activity
Species: Sus scrofa
Database: Gene Ontology annotations
Description: Catalysis of a hydrolase reaction that removes a palmitoyl moiety from some substrate.
Identifier: GO:0098599
Parent terms: is a hydrolase activity
Child terms with annotated genes: palmitoyl-(protein) hydrolase activity (14)
Aspect: molecular function
Evidence codes: IEA electronic annotation

Genes annotated directly (2):
- PPT1 (palmitoyl-protein thioesterase 1): enables, IEA
- PPT2 (palmitoyl-protein thioesterase 2): enables, IEA

Further genes annotated to more specific terms (13):
DESI1, ABHD13, LYPLAL1, LYPLA2, CPT1C, LYPLA1, ABHD10, DESI2, ABHD17C, ABHD17A, ABHD12, ABHD17B, CLN5
